Organism: Homo sapiens
Source: KEA3, PIPs library
Content: binding partners predicted by PIPs

Interacting proteins (11):
APC, CCNB1, EIF3C, FYN, PDLIM5, PRKCE, PSEN1, RELA, SGK2, SGK3, YWHAZ

Kinase: PKN1 (protein kinase N1)
